# Arteriovenous Hemangioma

Organism: Homo sapiens
Source: Harmonizome dataset DisGeNET Gene-Disease Associations
Set type: disease
Association: gene-disease associations curated from genetic association studies
Measurement: genetic association by data aggregation from genome-wide association and other genetic association studies

Genes (72):
PLXNA2 ELN TGFBR1 SPP1 KRAS MYB PTEN NOTCH1 MAP2 ALCAM NOS3 ANPEP NOS1AP SMUG1 MMP2 NOS1 FLT1 ALX3 APOE F3 IFNG PDGFRB MDM4 MMP9 MVP
CRYAB VEGFA ETS1 ESAM CDKN2A MMP3 IL1B ACVRL1 FOXC2 PDGFD ABCC1 GJA5 NOS2 ANGPT2 MAP2K1 ANXA5 SMAD4 NOTCH3 ICAM1 NOTCH4 PLOD2 HRAS VPS51 EPHB2 TNF
MGP ENG ANGPTL4 MSH3 MAPK1 SYNGAP1 PAGE1 EPHB4 COL18A1 SOX17 BRAF MTOR SLPI RASA1 PAGE4 TMEM100 AGT BDNF VCAM1 S100B TEK IL6

Link: https://www.disgenet.org/browser/0/1/0/C0334533
